ZBTB18 (zinc finger and BTB domain containing 18)
Homo sapiens, ChEA3 tissue library, skin

Content: genes co-expressed with the factor in samples of this tissue

Co-expressed genes (300):
RAB14, MKRN1, SIAH1, RAB6A, CD1A, CH507-9B2.9, PREPL, PCMTD1, RALA, CD9, SRRM1, YTHDC1, NPTN, TSPAN13, ANKRD46, LDLRAD3, RP11-569G9.7, PPP1R2, PANK1, ID4, ZNF273, CLDN8, TFAP2C, LSM14A, NPY1R,
YTHDF2, CLCN3, CD1E, SLC22A3, SRSF2, SH3BP2, CDC37L1, ZC2HC1A, GCH1, TNFRSF13C, CA13, ZFAND6, GJA1, PPP4R3A, MYB, POLR2M, XK, NAP1L2, TRA2A, RAB1A, OTUD1, MAT2B, GIPC2, HIPK1, PSMD5,
CHPT1, YTHDF1, GLCCI1, C11orf71, MEAF6, PDCD4, TUSC1, KIF21A, BTC, SPAG16, PPP6C, H3-3A, MYLK4, AXIN2, CPEB2, PPM1B, ZNF677, MAP4K5, SLC22A5, CCL15-CCL14, UBE4B, TRIT1, OARD1, STK24, CLINT1,
USP6, BCL11B, AC025335.1, LRRC1, ARHGEF35, CLEC2A, AC005251.3, CLPX, MMD, KMT2E, RPL23, GABARAPL2, AADACL2, P2RY1, HAL, FAM153A, ENDOU, CCDC152, RAB3D, RP11-35D5.4, RALYL, FAM153B, NDUFA5, PEX11B, NAB1,
ACADL, CTD-2287O16.1, NEBL, CNTNAP3B, RNF149, KDM2B, TMPRSS11GP, FBXW7, ZBTB43, GATM, SLC19A2, LRIG2, PHYHIPL, AC002310.17, RABL2A, UVSSA, CNTD1, PPP1R14C, OTUD7A, GLTP, UBE2E2, SS18L1, AFTPH, ZNF548, PLEKHF2,
MRFAP1L1, GLB1L3, SMIM14, FAM135A, SMIM13, MTND5P26, CNOT6, CTNNBIP1, KLRF2, BPIFC, RERGL, MBTD1, RWDD4, RAB40B, EGLN1, MOB1B, SHTN1, TTC32, SLC15A1, C1orf210, YTHDC2, PPP3CB, DLG5, CCL14, NHLH2,
COIL, FOXQ1, VBP1, GCA, CHRFAM7A, CLDND1, MAF, ANKRD62P1, P2RY14, CPEB3, REST, ARHGAP12, CUL4A, SNIP1, MTHFD2L, PRRC1, RAB2B, SMNDC1, EIF4E, MTATP6P26, RUNDC3B, GAN, PCDHB4, ZNF711, CDC42SE2,
RP1-278E11.3, TPRG1, ZNF418, BCL11A, L3MBTL4, BRWD3, OBI1, RETREG1, LAPTM4A, IL33, TMEM168, HYCC2, GRIP1, ZRANB2, YPEL2, RP11-493E3.1, SRGAP2C, SLC49A4, PTMA, RIOX2, CTD-2290C23.1, FBXO3, HEY2, KLRA1P, ARGLU1,
UBP1, TIFA, PRKAA1, PHF10, ZBTB6, DYNC1LI2, GAL3ST4, RCOR3, TUFT1, KRT77, CLDN16, RAB10, GABPB2, SLC28A3, HECA, KIF13A, PROM2, TRAPPC6B, HNRNPA0, ZNF550, GALNT1, TET3, ADSS2, H3-3B, PAQR3,
SULT1E1, TANC1, BMP7, ETFBKMT, MTMR11, CMPK1, VPS36, C2orf69, RTN1, AL928654.7, GOLPH3, CLIP4, PLEKHA1, GTF2IP1, IQANK1, TAF1, FAM76B, MYO6, NADK2, DLG2, TNFRSF19, MIR1199, USP32P1, CTDSPL2, CIR1P3,
TFAP2A, ZFP14, TAPT1, MANSC1, ANGPTL5, LMBRD2, REEP1, SEH1L, ADTRP, ANKRD42, SIPA1L3, ACBD3, AC005351.1, LRRC75A, AFF1, NEIL2, FEM1B, PI4K2B, CLCN4, NPM1P41, LRATD1, ZNF772, EPPK1, INSYN2A, PTPRO,
RMND5A, RMI1, EAF1, SPRY1, IMPACT, HP1BP3, SCD5, MBNL2, IKZF5, RAB6D, NMNAT3, MSL2, BLOC1S2, RP11-203I16.7, TMEM106B, RPL41P2, HNRNPH1, PPP2R5E, SERPINB13, MAP3K1, N4BP2L1, NUDT4, MIER3, RPL38, LEPR
